Organism: Homo sapiens
Source: Harmonizome dataset GO Cellular Component Annotations 2023
Set type: cellular component
Association: gene-cellular component associations from curated gene annotations
Measurement: association by literature curation

Genes (130):
- ABCD1 (ATP binding cassette subfamily D member 1)
- AMACR (alpha-methylacyl-CoA racemase)
- HMGCR (3-hydroxy-3-methylglutaryl-CoA reductase)
- ACOX1 (acyl-CoA oxidase 1)
- PRDX5 (peroxiredoxin 5)
- PEX13 (peroxisomal biogenesis factor 13)
- ALDH3A2 (aldehyde dehydrogenase 3 family member A2)
- GNPAT (glyceronephosphate O-acyltransferase)
- LACC1 (laccase domain multifunctional purine nucleosidase 1)
- KCNIP4 (potassium voltage-gated channel interacting protein 4)
- DHRS4L1 (dehydrogenase/reductase 4 like 1 (pseudogene))
- PNPLA8 (patatin like domain 8, phospholipase A2)
- CAT (catalase)
- PJVK (pejvakin)
- ACOX3 (acyl-CoA oxidase 3, pristanoyl)
- PXMP4 (peroxisomal membrane protein 4)
- IDH1 (isocitrate dehydrogenase (NADP(+)) 1)
- DEPP1 (DEPP autophagy regulator 1)
- SLC27A2 (solute carrier family 27 member 2)
- PHYH (phytanoyl-CoA 2-hydroxylase)
- PLAAT3 (phospholipase A and acyltransferase 3)
- HAO2 (hydroxyacid oxidase 2)
- PEX11B (peroxisomal biogenesis factor 11 beta)
- PEX11A (peroxisomal biogenesis factor 11 alpha)
- ACOT6 (acyl-CoA thioesterase 6)
- FAR2 (fatty acyl-CoA reductase 2)
- USP30 (ubiquitin specific peptidase 30)
- TYSND1 (trypsin like peroxisomal matrix peptidase 1)
- ACOT4 (acyl-CoA thioesterase 4)
- PEX6 (peroxisomal biogenesis factor 6)
- PXMP2 (peroxisomal membrane protein 2)
- DHRS7B (dehydrogenase/reductase 7B)
- PEX5 (peroxisomal biogenesis factor 5)
- HAO1 (hydroxyacid oxidase 1)
- ACOT2 (acyl-CoA thioesterase 2)
- PTGR3 (prostaglandin reductase 3)
- TMEM135 (transmembrane protein 135)
- DDO (D-aspartate oxidase)
- ABCD2 (ATP binding cassette subfamily D member 2)
- NUDT17 (nudix hydrolase 17)
- CCDC33 (coiled-coil domain containing 33)
- LONP2 (lon peptidase 2, peroxisomal)
- MVD (mevalonate diphosphate decarboxylase)
- MFF (mitochondrial fission factor)
- RAB8B (RAB8B, member RAS oncogene family)
- PAOX (polyamine oxidase)
- NUDT12 (nudix hydrolase 12)
- DECR2 (2,4-dienoyl-CoA reductase 2)
- PEX11G (peroxisomal biogenesis factor 11 gamma)
- IDI1 (isopentenyl-diphosphate delta isomerase 1)
- SOD1 (superoxide dismutase 1)
- AGPS (alkylglycerone phosphate synthase)
- ABCD3 (ATP binding cassette subfamily D member 3)
- ECH1 (enoyl-CoA hydratase 1)
- FAR1 (fatty acyl-CoA reductase 1)
- DNM1L (dynamin 1L)
- ACAA1 (acetyl-CoA acyltransferase 1)
- MAP2K2 (mitogen-activated protein kinase kinase 2)
- IDE (insulin degrading enzyme)
- MLYCD (malonyl-CoA decarboxylase)
- GSTK1 (glutathione S-transferase kappa 1)
- DDR2 (discoidin domain receptor tyrosine kinase 2)
- PEX26 (peroxisomal biogenesis factor 26)
- PEX19 (peroxisomal biogenesis factor 19)
- AGXT (alanine--glyoxylate aminotransferase)
- BAAT (bile acid-CoA:amino acid N-acyltransferase)
- HACL1 (2-hydroxyacyl-CoA lyase 1)
- MYO5A (myosin VA)
- CRYM (crystallin mu)
- MUL1 (mitochondrial E3 ubiquitin protein ligase 1)
- HSDL2 (hydroxysteroid dehydrogenase like 2)
- PEX16 (peroxisomal biogenesis factor 16)
- MIEF2 (mitochondrial elongation factor 2)
- MGAT4A (alpha-1,3-mannosyl-glycoprotein 4-beta-N-acetylglucosaminyltransferase A)
- NBR1 (NBR1 autophagy cargo receptor)
- CRAT (carnitine O-acetyltransferase)
- FABP1 (fatty acid binding protein 1)
- PEX2 (peroxisomal biogenesis factor 2)
- IMPDH2 (inosine monophosphate dehydrogenase 2)
- ABCD4 (ATP binding cassette subfamily D member 4)
- PEX5L (peroxisomal biogenesis factor 5 like)
- MGST1 (microsomal glutathione S-transferase 1)
- AOC1 (amine oxidase copper containing 1)
- TTC1 (tetratricopeptide repeat domain 1)
- SZT2 (SZT2 subunit of KICSTOR complex)
- IDI2 (isopentenyl-diphosphate delta isomerase 2)
- HMGCL (3-hydroxy-3-methylglutaryl-CoA lyase)
- PIPOX (pipecolic acid and sarcosine oxidase)
- MVK (mevalonate kinase)
- ACAD11 (acyl-CoA dehydrogenase family member 11)
- MPV17 (mitochondrial inner membrane protein MPV17)
- NUDT19 (nudix hydrolase 19)
- GRHPR (glyoxylate and hydroxypyruvate reductase)
- ACOXL (acyl-CoA oxidase like)
- PECR (peroxisomal trans-2-enoyl-CoA reductase)
- MAVS (mitochondrial antiviral signaling protein)
- NUDT7 (nudix hydrolase 7)
- ISOC1 (isochorismatase domain containing 1)
- VIM (vimentin)
- PXT1 (peroxisomal testis enriched protein 1)
- CROT (carnitine O-octanoyltransferase)
- PEX12 (peroxisomal biogenesis factor 12)
- DHRS4 (dehydrogenase/reductase 4)
- ACOX2 (acyl-CoA oxidase 2)
- PEX10 (peroxisomal biogenesis factor 10)
- SCP2 (sterol carrier protein 2)
- SYT7 (synaptotagmin 7)
- DHRS4L2 (dehydrogenase/reductase 4 like 2)
- PEX1 (peroxisomal biogenesis factor 1)
- PIK3C3 (phosphatidylinositol 3-kinase catalytic subunit type 3)
- PEX7 (peroxisomal biogenesis factor 7)
- PEX3 (peroxisomal biogenesis factor 3)
- ATAD1 (ATPase family AAA domain containing 1)
- EHHADH (enoyl-CoA hydratase and 3-hydroxyacyl CoA dehydrogenase)
- RIDA (reactive intermediate imine deaminase A)
- MIEF1 (mitochondrial elongation factor 1)
- EPHX2 (epoxide hydrolase 2)
- ATM (ATM serine/threonine kinase)
- NOS2 (nitric oxide synthase 2)
- HSD17B4 (hydroxysteroid 17-beta dehydrogenase 4)
- ACOT8 (acyl-CoA thioesterase 8)
- GDAP1 (ganglioside induced differentiation associated protein 1)
- PMVK (phosphomevalonate kinase)
- FIS1 (fission, mitochondrial 1)
- SLC25A17 (solute carrier family 25 member 17)
- MARF1 (meiosis regulator and mRNA stability factor 1)
- PEX14 (peroxisomal biogenesis factor 14)
- ECI2 (enoyl-CoA delta isomerase 2)
- TRIM37 (tripartite motif containing 37)
- ACBD5 (acyl-CoA binding domain containing 5)

Gene list: peroxisome
A small organelle enclosed by a single membrane, and found in most eukaryotic cells. Contains peroxidases and other enzymes involved in a variety of metabolic processes including free radical detoxification, lipid catabolism and biosynthesis, and hydrogen peroxide metabolism. (Gene Ontology, GO_0005777)
Link: http://amigo.geneontology.org/amigo/term/GO:0005777
